Hantaan virus putative polymerase
Homo sapiens, Enrichr library Virus-Host PPI P-HIPSTer 2020

Set type: human proteins that interact, or are predicted to interact, with a virus or viral protein
Resource: http://phipster.org/

Genes (27):
- YWHAZ (tyrosine 3-monooxygenase/tryptophan 5-monooxygenase activation protein zeta)
- YWHAE (tyrosine 3-monooxygenase/tryptophan 5-monooxygenase activation protein epsilon)
- XRCC1 (X-ray repair cross complementing 1)
- AP2A1 (adaptor related protein complex 2 subunit alpha 1)
- ESR1 (estrogen receptor 1)
- SRC (SRC proto-oncogene, non-receptor tyrosine kinase)
- YWHAH (tyrosine 3-monooxygenase/tryptophan 5-monooxygenase activation protein eta)
- PAXIP1 (PAX interacting protein 1)
- ATM (ATM serine/threonine kinase)
- RB1 (RB transcriptional corepressor 1)
- YWHAB (tyrosine 3-monooxygenase/tryptophan 5-monooxygenase activation protein beta)
- BARD1 (BRCA1 associated RING domain 1)
- YWHAQ (tyrosine 3-monooxygenase/tryptophan 5-monooxygenase activation protein theta)
- NBN (nibrin)
- CTNNB1 (catenin beta 1)
- RBL1 (RB transcriptional corepressor like 1)
- STAT3 (signal transducer and activator of transcription 3)
- STAT1 (signal transducer and activator of transcription 1)
- MDM2 (MDM2 proto-oncogene)
- ECT2 (epithelial cell transforming 2)
- YWHAG (tyrosine 3-monooxygenase/tryptophan 5-monooxygenase activation protein gamma)
- BRCA1 (BRCA1 DNA repair associated)
- TUBB (tubulin beta class I)
- PARP1 (poly(ADP-ribose) polymerase 1)
- LIG4 (DNA ligase 4)
- GRB2 (growth factor receptor bound protein 2)
- SFN (stratifin)
